KDM5D (Homo sapiens): relations recorded in curated interaction databases

KDM5D interacts with AR (IntAct) [PMID 27185910]; DISC1 (IntAct) [PMID 31413325]; EZH2 (BioGRID) [PMID 36517590]; GATA4 (BioGRID) [PMID 35182466]; H3-4 (BioGRID) [PMID 17320162]; H3C1 (IntAct) [PMID 17320160]; H3C10 (IntAct) [PMID 17320160]; H3C11 (IntAct) [PMID 17320160]; H3C12 (IntAct) [PMID 17320160]; H3C2 (IntAct) [PMID 17320160]; H3C3 (IntAct) [PMID 17320160]; H3C4 (IntAct) [PMID 17320160]; H3C6 (IntAct) [PMID 17320160]; H3C7 (IntAct) [PMID 17320160]; H3C8 (IntAct) [PMID 17320160]; ONECUT1 (BIND) [PMID 14988562]; PCGF6 (BioGRID/HPRD) [PMID 17320162]; PEX14 (IntAct/BioGRID) [PMID 35044719]; SPG11 (IntAct).